germ cell repulsion
Drosophila melanogaster, Gene Ontology annotations

The directed movement of a germ cell from their site of production to the gonad, through the repulsion of cells away from a tissue.

Identifier: GO:0035233
Parent terms: is a negative chemotaxis; is a cell chemotaxis; part of primordial germ cell migration
Aspect: biological process
Evidence codes: IGI genetic interaction; IMP mutant phenotype; TAS traceable author statement

Genes annotated directly (2):
- wun (wunen): involved in, TAS PMID:12814944; TAS PMID:12878005; TAS PMID:15196560; IMP PMID:16301333; 1 more
- wun2 (wunen-2): involved in, TAS PMID:12814944; TAS PMID:12878005; TAS PMID:15196560; IGI with wun PMID:20431117
